# Alveolitis

Organism: Homo sapiens
Source: Enrichr library DisGeNET
Set type: genes associated with a disease
Resource: https://www.disgenet.org

Genes (22):
CCL2, CCL3, TNFRSF1B, CUX1, HCLS1, CCL5, PSIP1, CXCL8, CCL15, CRP, TRBV20OR9-2, PLXNA2, ITGA1, KHSRP, CCL19, IL2, IL4, SIGLEC7, IL2RB, TNF, SOD2, XCL1
